GO term: pattern specification involved in metanephros development
Species: Homo sapiens
Database: Gene Ontology annotations
Description: Any developmental process that results in the creation of defined areas or spaces within the metanephros to which cells respond and eventually are instructed to differentiate.
Identifier: GO:0072268
Synonyms: metanephros pattern specification
Parent terms: is a pattern specification process; part of metanephros development
Child terms with annotated genes: metanephric capsule specification (1); proximal/distal pattern formation involved in metanephric nephron development (2)
Aspect: biological process
Evidence codes: IEA electronic annotation; ISS sequence or structural similarity

Genes annotated directly (2):
- FOXD1 (forkhead box D1): involved in, IEA
- OSR1 (odd-skipped related transcription factor 1): involved in, ISS; IEA

Further genes annotated to more specific terms (2):
IRX1, IRX2
